Gene list: postaxial hand polydactyly
Species: Homo sapiens
Database: Harmonizome dataset HPO Gene-Disease Associations
Description: Supernumerary digits located at the ulnar side of the hand (that is, on the side with the fifth finger). (Human Phenotype Ontology, HP_0001162)
Link: http://compbio.charite.de/hpoweb/showterm?id=HP:0001162
Set type: phenotype
Association: gene-phenotype associations by mapping disease genes to disease phenotypes
Measurement: association by data aggregation

Genes (82):
- AKT3 (AKT serine/threonine kinase 3)
- ALX3 (ALX homeobox 3)
- ANKRD11 (ankyrin repeat domain 11)
- ARL6 (ARF like GTPase 6)
- B9D1 (B9 domain containing 1)
- B9D2 (B9 domain containing 2)
- BBIP1 (BBSome interacting protein 1)
- BBS1 (Bardet-Biedl syndrome 1)
- BBS10 (Bardet-Biedl syndrome 10)
- BBS12 (Bardet-Biedl syndrome 12)
- BBS2 (Bardet-Biedl syndrome 2)
- BBS4 (Bardet-Biedl syndrome 4)
- BBS5 (Bardet-Biedl syndrome 5)
- BBS7 (Bardet-Biedl syndrome 7)
- BBS9 (Bardet-Biedl syndrome 9)
- BHLHA9 (basic helix-loop-helix family member a9)
- BMPR1B (bone morphogenetic protein receptor type 1B)
- CC2D2A (coiled-coil and C2 domain containing 2A)
- CCND2 (cyclin D2)
- CD96 (CD96 molecule)
- CEP290 (centrosomal protein 290)
- CHL1 (cell adhesion molecule L1 like)
- CNTN4 (contactin 4)
- COL2A1 (collagen type II alpha 1 chain)
- CRBN (cereblon)
- DDX59 (DEAD-box helicase 59)
- DHCR7 (7-dehydrocholesterol reductase)
- DYNC2H1 (dynein cytoplasmic 2 heavy chain 1)
- DYNC2I1 (dynein 2 intermediate chain 1)
- DYNC2I2 (dynein 2 intermediate chain 2)
- EVC (EvC ciliary complex subunit 1)
- EVC2 (EvC ciliary complex subunit 2)
- FGFR2 (fibroblast growth factor receptor 2)
- FLNA (filamin A)
- GDF5 (growth differentiation factor 5)
- GLI2 (GLI family zinc finger 2)
- GLI3 (GLI family zinc finger 3)
- GPC3 (glypican 3)
- GPC4 (glypican 4)
- HOXA13 (homeobox A13)
- HYLS1 (HYLS1 centriolar and ciliogenesis associated)
- IFT140 (intraflagellar transport 140)
- IFT172 (intraflagellar transport 172)
- IFT27 (intraflagellar transport 27)
- IFT80 (intraflagellar transport 80)
- INPP5E (inositol polyphosphate-5-phosphatase E)
- KIF7 (kinesin family member 7)
- LBR (lamin B receptor)
- LMBR1 (limb development membrane protein 1)
- LZTFL1 (leucine zipper transcription factor like 1)
- MBTPS2 (membrane bound transcription factor peptidase, site 2)
- MKKS (MKKS centrosomal shuttling protein)
- MKS1 (MKS transition zone complex subunit 1)
- NEK1 (NIMA related kinase 1)
- NPHP1 (nephrocystin 1)
- OFD1 (OFD1 centriole and centriolar satellite protein)
- PDE6D (phosphodiesterase 6D)
- PIK3R2 (phosphoinositide-3-kinase regulatory subunit 2)
- PORCN (porcupine O-acyltransferase)
- RAB23 (RAB23, member RAS oncogene family)
- RPGRIP1 (RPGR interacting protein 1)
- RPGRIP1L (RPGRIP1 like)
- SC5D (sterol-C5-desaturase)
- SDCCAG8 (SHH signaling and ciliogenesis regulator SDCCAG8)
- SETBP1 (SET binding protein 1)
- SHH (sonic hedgehog signaling molecule)
- SMOC1 (SPARC related modular calcium binding 1)
- TBX3 (T-box transcription factor 3)
- TCTN2 (tectonic family member 2)
- TCTN3 (tectonic family member 3)
- TGFBR1 (transforming growth factor beta receptor 1)
- TMCO1 (transmembrane and coiled-coil domains 1)
- TMEM216 (transmembrane protein 216)
- TMEM231 (transmembrane protein 231)
- TMEM67 (transmembrane protein 67)
- TRIM32 (tripartite motif containing 32)
- TTC21B (tetratricopeptide repeat domain 21B)
- TTC8 (tetratricopeptide repeat domain 8)
- WDPCP (WD repeat containing planar cell polarity effector)
- WDR19 (WD repeat domain 19)
- WDR35 (WD repeat domain 35)
- WNT7A (Wnt family member 7A)
